Organism: Mus musculus
Source: Gene Ontology annotations
Aspect: biological process
Further genes annotated only to more specific terms: 348
Evidence codes: IEA electronic annotation; IGI genetic interaction; IMP mutant phenotype; ISO sequence orthology; ISS sequence or structural similarity; TAS traceable author statement

Genes annotated directly (17):
- a (nonagouti): acts upstream of or within, IGI with Vgf PMID:12177191
- Aass (aminoadipate-semialdehyde synthase): involved in, TAS PMID:10567240
- Acox1 (acyl-Coenzyme A oxidase 1, palmitoyl): involved in, ISO
- Crot (carnitine O-octanoyltransferase): involved in, IEA; ISO
- Dhtkd1 (dehydrogenase E1 and transketolase domain containing 1): involved in, ISS; IEA; ISO
- Enpp1 (ectonucleotide pyrophosphatase/phosphodiesterase 1): involved in, ISO
- Eva1a (eva-1 homolog A, regulator of programmed cell death): acts upstream of or within, IMP PMID:26905199
- Gnpda1 (glucosamine-6-phosphate deaminase 1): involved in, ISS; IEA; ISO
- Gpr180 (G protein-coupled receptor 180): acts upstream of or within, IMP PMID:37111058
- Mcu (mitochondrial calcium uniporter): acts upstream of or within, IMP (occurs in endothelial cell of vascular tree) PMID:27184846; IMP (occurs in mitochondrion) PMID:27184846
- Mcur1 (mitochondrial calcium uniporter regulator 1): acts upstream of or within, IMP (occurs in endothelial cell of vascular tree) PMID:27184846; IMP (occurs in mitochondrion) PMID:27184846
- Ogdh (oxoglutarate (alpha-ketoglutarate) dehydrogenase (lipoamide)): involved in, ISS
- Oxct2b (3-oxoacid CoA transferase 2B): acts upstream of or within, TAS PMID:11756565
- Pomc (pro-opiomelanocortin-alpha): involved in, ISS; IEA; ISO
- Selenon (selenoprotein N): acts upstream of or within, IMP PMID:32661288
- Trex1 (three prime repair exonuclease 1): acts upstream of or within, IMP PMID:28069950
- Vgf (VGF nerve growth factor inducible): acts upstream of or within, IMP PMID:10433265; IGI with a PMID:12177191

GO term: generation of precursor metabolites and energy
The chemical reactions and pathways resulting in the formation of precursor metabolites, substances from which energy is derived, and any process involved in the liberation of energy from these substances.
Identifier: GO:0006091
Parent terms: is a metabolic process
Child terms with annotated genes: glycolytic process (59); NADPH regeneration (21); pentose-phosphate shunt, non-oxidative branch (6); energy derivation by oxidation of organic compounds (324); electron transport chain (100)
